microRNA set: proteasome binding
Species: Homo sapiens
Database: miEAA, miRPathDB GO Molecular function mature

microRNAs (2):
hsa-miR-539-3p hsa-miR-6512-5p
